Drosophila bocqueti: curated Gene Ontology annotations
Source: UniProt-GOA
Evidence codes: ISS sequence or structural similarity

alpha-amylase activity (molecular function, GO:0004556)
- Amyrel (Alpha-amylase-related protein): enables, ISS
